Organism: Danio rerio
Source: Alliance of Genome Resources disease annotations
Evidence codes: IEA electronic annotation

Associated genes (1):
- cog6 (component of oligomeric golgi complex 6): implicated via orthology, IEA based on COG6 (Hsa)

Disease: congenital disorder of glycosylation type IIl
A congenital disorder of glycosylation type II that has material basis in an autosomal recessive mutation of the COG6 gene on chromosome 13q14.11.
Identifier: DOID:0070264
Synonyms: CDG2L; CDG IIl; CDGIIl; CDG syndrome type IIL; COG6-CGD; COG6-CONGENITAL DISORDER OF GLYCOSYLATION
Parent terms: is a congenital disorder of glycosylation type II; is a autosomal recessive disease
